# ETS1 (ETS proto-oncogene 1, transcription factor)

Organism: Homo sapiens
Source: ChEA3 tissue library, cervix
Content: genes co-expressed with the factor in samples of this tissue

Co-expressed genes (300):
EMP1 MDFI PTPN1 TACSTD2 CBLC GJB2 TMCC3 GNA15 INPP4B PALM2AKAP2 TGFA ARL4C TP63 SEMA7A EFNB1 LAMB3 TMEM125 MTSS1 ATP8B1 CDC50B TMEM171 CDH3 BMAL2 ADGRF4 FGF5
SLFN13 BNC1 B3GNT5 CLDN1 C1orf116 INSYN2B IRF6 LRRC8C PTBP3 KCNQ5 F11R EFNB2 KDF1 TMBIM1 ZNF518B AJAP1 PRNP ADAM19 EHF SRC ZBED2 PLXNA2 RP11-402P6.12 KRT6A SERPINB2
EMB PAK2 INAVA ARF6 GALNT3 LAMA3 JAG1 DCBLD2 DSC3 ZNF878 P2RY2 PPARD XDH F3 ZFP36L1 SHROOM2 ELAVL2 QRFPR OVOL2 GPAT2 AFAP1L2 RSPO4 RPSAP52 SLC2A9 MBOAT2
NETO1 STEAP1B TBX18 SPINT2 TNC EVA1A SOX9 ITGA6 NKX2-4 ELK3 LRATD1 BCL2L1 CCND1 COL22A1 ANKRD20A10P BNIP3P17 ZNF732 PTHLH RAB38 HMGA2 RPL7AP28 CDC42 SORCS3 SDR42E1 CLDN7
THBS1 ARB2BP FBXL21P LAD1 KRT5 TNFRSF6B CDC42EP5 FAM3C2P RAC2 SH2D5 PDLIM4 LIMK2 GSTP1 GPR68 RPS26P4 BEX2 FLRT3 ARHGAP29 SPINT1 ALCAM FAM3C LAMC2 S100A14 CDH1 BMS1P13
OR2W3 MATN3 BLCAP PPP1R14C CNTNAP3P2 CRYBG1 CGB8 CTCFL GABRA5 SERPINB5 BEX1 LPAR3 STEAP1 ASIC2 PCYT1A CST6 VSTM2L RNF152 NKX1-2 NET1 CTNND1 APCDD1L CDS1 SERPINB7 CYGB
YWHAZ PHYHIPL TFPI2 ENC1 LRRC10B FKBP1A HTR1B IGF2BP2 VEGFC FST ALDH1A3 CDHR1 KLF7 UGCG RBM46 GALNT14 FGFBP1 HAS2 PRR18 CYP24A1 RP11-478C6.6 MRGPRX3 COL17A1 RIPPLY2 WIF1
CYP2J2 HTR7 BCRP4 RP11-1070B7.2 CAMK2N1 ESX1 MYO1B PCNPP3 AC087762.1 MICALL1 ANKRD65 KRTAP2-3 WNT9A FOXD1 IL36G RGMB CXCL1 TJP2 BTBD7 GJB3 MOB3B PTPRZ1 TRNP1 BNIP3P4 RAP2B
SFN KLRG2 MREG ITGB6 LHX1 RGS12 STK24P1 NHLRC1 CTC-454I21.3 FLRT2 FDX1P1 ANXA2 MAP3K9 DUX4L34 GYG1P3 ZNF542P SDC4 MAST4 EDARADD ATP11B PSMC1P9 B4GALT5 TNS4 C14orf39 PSPC1P2
NRCAM MAJIN RGS20 PLPPR5 CTSV NECTIN1 MAPK13 MCC NAA20 EPHB2 SPCS3 CAP1 FHOD3 KRT19P1 S100A2 CAV1 MYH16 ACTG1P11 ACTG1P2 RAPGEF5 GPR87 CASP3 ANXA1 GOLT1A CCND2
SELENOT GYG1P1 RP11-83M16.3 PCDHAC1 SMOC2 MRPL30P1 ANXA8 AC007919.18 RAB22A MMP1 DKK1 EPCAM UAP1 ACTN1 HSPE1P3 PPIAP9 HMGA1P1 CPNE4 TTC9 NCEH1 PLAU ADRB2 SQOR KRT19 POU4F1
PCDHGC5 GPR180 LL0XNC01-221F2.2 NTM STK24 WNT7A ARRDC4 CGB7 CXorf49 CXorf49B ACTR3 OSTF1P1 B3GALNT1 TSPAN1 PPP4R4 IGKV1OR-2 CAV2 FRMD6 HCG4 IFFO2 MAGEE1 GCNT1 ZNF354C SLITRK6 GS1-44D20.1
